Set: TCF23 human tf ARCHS4 coexpression
Species: Homo sapiens
Database: Enrichr library ARCHS4 TFs Coexp
Set type: genes whose expression correlates most with the named gene across public RNA-seq samples
Resource: http://amp.pharm.mssm.edu/archs4

Genes (299):
PRR19, MKRN9P, C15orf40, CMC2, TCEANC2, ZNF333, RPS6KA5, PPP5D1P, ZNF557, ACKR2, RP11-74M13.4, LRRC57, BICC1, CRPPA, MYCBPAP, ALG14, MCF2L2, TMEM105, DTWD2, ZKSCAN3, LCTL, C2orf92, NMNAT1, AP006285.1, CYB5R5,
AL365202.1, FUT1, ZNF490, WDPCP, AP006285.2, KIR3DX1, NPAP1, MORN3, MRLN, CATSPER2, RNFT2, PDZD7, CFAP97D1, RPL23AP82, MGAT4C, SPACA6, TMEM266, RP11-2I17.1, FAM74A4, OTUD6A, SLC9A4, NOTO, RP11-820K3.3, ZNF665, GTF2IP7,
LSM5, TUBD1, ZNF674, SLC60A2, HMGB1P39, FBXO48, ADGRD2, ZNG1F, SLCO1A2, PCDHGA6, CTD-2521M24.4, ZNF969P, TMEM116, CNR2, SPATA6L, CCDC38, MANSC1, RASL10B, AFMID, PDCD6IPP2, KIF6, TMEM192, MDS2, FOXL2NB, ZNF891,
EFCAB12, KLHL28, PEX26, ZBTB25, TMPRSS11BNL, USHBP1, POGZ, RASGRP3, BCAS4, MGC2752, ZNF283, SLC25A16, RPLP0P2, CDON, ARCN1, PCDHB1, ZNF70, KCTD19, NPM1P14, CFAP74, AC110926.4, APOOL, RP11-169L17.3, SNX29, TPTE2P2,
NSRP1, TSPAN10, PCDH11Y, RP11-15G8.1, AC156455.2, ZNF26, SNRNP35, ORC6, RP11-266L9.1, RHBG, SENP5, IZUMO2, ANKRD30B, KPNA5, PRSS27, AP003068.18, SLC52A1, AP4S1, MOGAT3, ZNF844, RSRC2, PDE11A, ERICH3, RP11-570L14.1, SLC25A45,
ZNF527, DOCK8-AS1, ZNG1B, RP11-111M22.2, RP11-286N22.8, MAS1, AC016712.1, FAM153CP, HDIP1, RP11-507M3.1, TMEM151B, SPIRE2, DISP2, P2RX5-TAX1BP3, CEACAM22P, SLC14A2, SUZ12P1, KCNA7, SLC30A2, ZNF774, FAM221A, PLCE1, EML6, OLA1P3, PDE4C,
ZNF99, RP11-566K19.12, SLC36A2, MRPS17P1, ZNF8, ATP1A4, SIRT5, TSLIG3C, VENTXP4, CTB-134H23.3, OPA3, CRYBB2P1, ZNF716, FAAP24, SENP7, XPNPEP3, INGX, CTD-2245F17.3, TLCD2, ASB18, PKD1L2, ZNF713, AMD1P4, MORN4, RP11-515E23.1,
AL354828.2, HMGB1P8, F2RL3, TRIM73, C4orf36, RP11-484L7.2, GEMIN6, NPFFR1, PGBD4, CRX, PCDHA9, OLA1P2, RP5-1000K24.2, LYPD5, ZNF554, TMEM213, YWHAQP5, HAP1, CNKSR3, RP11-586D19.1, ZNF506, RP11-153I24.5, RP11-551L14.4, C1orf167, LETM2,
RILPL1, SH2D3A, CATSPERB, RP11-153M7.3, GSTO2, CHST12, RP11-1348G14.1, C2orf81, ZBTB8B, SLC26A8, AC083899.1, RP11-1016B18.1, XKR9, LINC02210, ZNF320, GPR137C, ADAMTS4, FBXL20, NUGGC, ATAD2, TMEM68, HERC2P8, SLFN12L, CATIP, AP1S3,
HYPK, ANKRD62, CA5A, LDHAL6CP, CMB9-22P13.1, OR7D2, ZNF556, YIPF4, MPLKIP, ZNF835, AC073065.3, RAB21, CTC-281F24.3, KB-1980E6.2, BNIP3P28, PCDHGA8, TBC1D8B, RP11-307A17.2, EFCAB11, ZNG1C, ZNF766, ZNF583, ZNG1A, ZNF382, LIN28B,
GTF2IRD2, PAAF1, SHE, MPV17L, HERC2P5, CCNL1, CCDC122, CCNB3P1, CYP27C1, CFAP20DC, RP11-229P13.2, ZBTB8A, SPRYD4, PTGES3L, ZNF225, RP1-296G17.3, RP11-270M14.1, ZNG1E, ZNF726, GABPB2, C1orf56, SSTR2, POLN, PCDHA4, C5AR2,
CA5B, HCAR1, LRRC74B, MTND4P30, RP11-809N15.3, ADCY6, ZNF793, SULT1C2, KCNG4, ZDHHC24, EXOSC1, ZNF383, PCBD2, ATP5MC3, HYKK, HELB, CYSLTR1, SLC28A2, SLC35E3, LIPI, CNOT2, FBXL18, AC111200.2, GYG2P1
